Organism: Homo sapiens
Source: ChEA3 tissue library, upper GI
Content: genes co-expressed with the factor in samples of this tissue

Co-expressed genes (300):
LPP, PPP1R12B, SORBS1, PRUNE2, PALLD, NIBAN1, TLN1, HIPK3, SYNPO2, FKBP5, TACC1, TAGLN, SVIL, MYLK, LTBP1, CSRP1, ZBTB16, CNN1, SORBS2, ANTXR2, TNS1, RASSF3, TPM2, TEAD1, ITGA1,
TMTC1, DOCK11, HSPG2, MACF1, AHNAK, GSN, AC013264.1, DMD, ITGA7, AOC3, LAMB2, LRP1, FLNC, C7, CLIC4, SYNE1, MYH11, ARRDC4, MSRB3, KCNMA1, RP11-958N24.1, HLF, SH3D19, MBNL1, SLMAP,
ATP2B4, PIK3R1, TXNIP, DAAM2, PCDHGA4, TMEM252, CCDC69, TNXB, JPH2, PLIN4, IL6ST, CTB-133G6.1, MYOC, CACNA1H, PPP1CB, GBP2, COL12A1, GPX3, SOD3, AKAP13, ASB5, USP9X, MAOA, TMEM14EP, AC096921.2,
VPS13D, ADH1B, FLNA, PGM5, ITGB3, AC013461.1, NTN1, RP11-114M1.3, GLUL, ATL3, CTD-2540L5.9, TMEM245, KLF9, SYDE2, ADCY5, ATP8A2P2, CSDE1, PLN, AC121251.1, KANK2, PARVA, CHRDL1, MAMDC2, TMEM47, RP11-177N22.2,
RPL7L1P9, FBXO32, MRTFB, ARHGEF12, PKD1, RNF148, HERC1, ARHGEF17, IRAG1, PPP1R12A, EPHA7, NRP2, HMCN1, KCND3, RP11-47G11.2, C3, MTRNR2L8, CPXM2, JAK2, PRELP, ZBTB47, AC004945.1, IL5, FYCO1, CCDC50,
MAN1A1, HSPB7, ITGA5, AFF4, RP13-36G14.3, DSTN, ZNF106, CBX7, SORT1, H2AC21, GPR150, AQP1, RNF213, ITPKB, ESYT2, ARHGAP10, COL8A2, LNPEP, AP004289.2, BMP2KL, FGL2, MCAM, HSPB8, RP11-1212A22.1, PCDHGA11,
VPS13A, SMG1P3, FOSL2, TSC22D3, GPR52, FBXO30, PDK4, SLA, SPEG, TACR2, JCAD, RP11-430H12.2, DGKH, SNRPGP18, UBR4, A2M, ARHGAP5, TIMP3, AKT3, NCS1, DMPK, ZNF460, KMT2C, NT5DC3, PYGB,
NDUFAF4P4, C4A, MED13L, TCF3P1, PTPRS, ITPR1, EHBP1L1, CALD1, MYZAP, SPTBN1, LOC100421166, AC003989.4, PPEF2, PKD1P1, RP11-41L14.1, RP11-445J14.1, SEBOX, BRWD1, PIP5K1C, UTRN, IFNK, ACACB, MXRA7, RBM17P2, RNF133,
ZFC3H1, SAMHD1, FNBP1, CAPN13, GPD1L, CAVIN1, RP11-263C24.3, IGSF9B, CHCHD4P5, MICAL2, MESTP1, SLFN5, CYBRD1, LAMC1, SFRP5, PER1, RP11-430C7.2, ASB2, LONRF1, SMTN, SHROOM3, SMYD1, ADARB1, RP5-1049G16.4, RASSF2,
NCKAP1, CADPS2, PCSK7, ZHX3, TGFBR2, PLCG2, VWF, AK3P5, RHOB, DUTP7, SACS, RP11-258C19.4, RP11-358D17.1, DST, H4C5, CCSER2, RP11-351O1.4, CASQ2, RP11-49K24.9, AMELX, H1-4, USP53, MAP3K5, MTRNR2L10, CTB-78O21.1,
RP5-1166A24.1, PLLP, RASGRP2, NANOGP5, CACNA1C, ALPK3, PDE5A, IL1R1, SELENOM, GCOM1, SUMO2P8, RP3-522J7.5, TPM1, LLNLR-285B5.1, ANXA6, STARD13, VPS13C, CNTN1, ATP1A2, STON1, AC006994.1, WWTR1, OSTCP8, HUWE1, LAMA2,
CXCR6, PBXIP1, METTL21AP1, RALGAPA2, RP11-631M6.3, LRIG1, RP11-443F16.1, NACC2, CCDC89, ELL2, BCAS1, RPL31P20, ATP10A, CCN5, POM121L14P, RP11-578F21.10, CRISPLD2, VCL, MTRNR2L1, DUSP3, MTND4P14, RYR2, HCRTR1, AMOTL1, KRT17P8

Transcription factor: PURA (purine rich element binding protein A)
